Organism: Caenorhabditis elegans
Source: WormEnrichr library GO Biological Process AutoRIF
Set type: genes linked to the term through PubMed papers that mention both

Genes (16):
- C27B7.7 (Ig-like and fibronectin type-III domain-containing protein C27B7.7)
- dyn-1 (Dynamin)
- F35A5.8 (BAR domain-containing protein;SH3 domain-containing GRB2-like protein B1)
- F46C5.9 (WD_REPEATS_REGION domain-containing protein)
- inx-10 (Innexin;Innexin-10)
- inx-8 (Innexin-8)
- itsn-1 (Intersectin-1;SH3 domain-containing protein)
- sem-5 (Sex muscle abnormal protein 5)
- snpn-1 (SNAPIN protein homolog)
- snt-1 (C2 domain-containing protein;Synaptotagmin-1)
- spp-10 (Saposin B-type domain-containing protein)
- unc-116 (Kinesin heavy chain)
- unc-26 (Synaptojanin)
- unc-41 (Putative stoned B-like protein)
- unc-57 (Endophilin-A homolog)
- ykt-6 (synaptobrevin family protein)

Set: synaptic vesicle cycle (GO:0099504)
